Relations of Homo sapiens ACTN4 in MSigDB transcription factor motif sets, through Pathway Commons

ACTN4 has its expression controlled by E2F1; JUN; MTF1; PAX2; SP1.